# nucleolar exosome (RNase complex)

Organism: Homo sapiens
Source: Harmonizome dataset GO Cellular Component Annotations 2025
Set type: cellular component
Association: gene-cellular component associations from curated gene annotations
Measurement: association by literature curation

Genes (10):
EXOSC2, EXOSC4, EXOSC7, EXOSC8, EXOSC3, EXOSC9, EXOSC1, EXOSC5, EXOSC10, EXOSC6

Link: http://amigo.geneontology.org/amigo/term/GO:0101019
